Organism: Mus musculus
Source: Mouse Genome Informatics, Mammalian Phenotype annotations of single-gene genotypes

Genes whose perturbation gives this phenotype (4):
- Cfh (complement component factor h): Cfh<tm1.1Song>/Cfh<tm1.1Song> PMID:28057640
- Sting1 (stimulator of interferon response cGAMP interactor 1): Sting1<em1Jmin>/Sting1<+> PMID:28951494
- Proc (protein C): Proc<tm1Fjc>/Proc<tm1Fjc> PMID:9788960
- Thbd (thrombomodulin): Thbd<tm1Wlr>/Thbd<tm2Rdr> PMID:9576763

Phenotype: abnormal lung thrombosis
any anomaly in the formation or presence of one or more thrombi within the blood vessel network of the lung
Identifier: MP:0031167
Synonyms: abnormal pulmonary thrombosis
Parent terms: is a abnormal thrombosis
